Brugada syndrome 4
Caenorhabditis elegans, Alliance of Genome Resources disease annotations

A Brugada syndrome that has material basis in heterozygous mutation in the gene encoding the beta-2 subunit of the voltage-dependent L-type calcium channel (CACNB2) on chromosome 10p12.

Identifier: DOID:0110221
Synonyms: BRGDA4; CACNB2-RELATED CONDITION
Parent terms: is a Brugada syndrome
Evidence codes: IEA electronic annotation

Associated genes (1):
- ccb-1 (Guanylate kinase/L-type calcium channel beta subunit domain-containing protein): implicated via orthology, IEA based on CACNB2 (Hsa)
